IP3 receptor isoform 3 (ITPR3)
Therapeutic Target Database, literature-reported target

Gene: ITPR3
Synonyms: Type 3 inositol 1,4,5-trisphosphate receptor; Type 3 InsP3 receptor; InsP3R3; Inositol 1,4,5-trisphosphate receptor type 3; IP3R 3
Class: Ryanodine-inositol triphosphate calcium channel
Function: Receptor for inositol 1,4,5-trisphosphate, a second messenger that mediates the release of intracellular calcium.

Drugs by highest clinical status
Investigative: decavanadate (antagonist)
